Mature Microglia A1 6 Matcovitch-Natan Et Al. 2016
Homo sapiens, Enrichr library MAGNET 2023

Set type: genes differentially expressed in disease samples or models against controls
Resource: https://magnet-winterlab.herokuapp.com/

Genes (358):
SLAMF9, FXR2, RILPL1, HAVCR2, SAP25, TSPAN7, RTN4RL1, CSF1R, SPINT1, LRCH1, TTLL3, MYADML2, SOX4, BATF3, SRGAP2, UBE2J1, IL10RA, EVA1A, PLCL2, P2RX7, RASAL3, IDUA, TGFBR1, ARHGEF40, TBKBP1,
CAMTA2, ITGB3, SMPD5, EXTL3, TMEM176B, FAM219B, CRTC2, ITGB5, ADAMTS16, ZCCHC14, SIRPA, IL16, ENTPD1, CTTNBP2NL, SLC44A2, NLRP3, ST3GAL2, KLF3, SH2B2, AMZ1, TOR4A, PPP1R3D, DTX4, TMED3, GOLM1,
TAP2, SPRY1, E4F1, NSMF, IVNS1ABP, APBB2, EGR1, GGT5, MYO1E, ST3GAL5, FHOD1, LPCAT2, PDGFB, ABHD17C, ARL4C, SRC, NACC2, ABTB1, DTX3, KLHL24, GIT2, CHST7, KLHL25, SLC9A8, EIF4G3,
ABHD12, SGCE, MFNG, PABPN1, NFIC, TLE3, ARAP3, GRIPAP1, MAGI1, NFKBIA, ATP6V0A2, MYCBP2, CADM1, PIK3R5, TPPP, GSDMD, SEMA4G, FGD2, ASB10, SERPINF1, IKZF1, GPC2, PRKCA, CD37, INPP5D,
DUSP6, ETV5, TNFRSF21, PRKCD, CDS1, KMT2A, SALL3, IFNGR1, ABCC3, IFFO1, SLC24A3, GDI1, GPD1, CDK5R1, MGAT4A, HPS4, RGL3, PREX1, SLC16A6, SFI1, SLC46A1, MAG, LILRA5, G6PC3, LPAR6,
PTGS1, ITGAM, MAP3K14, ABCC5, IL6ST, PALD1, ARHGEF1, SALL1, PLK3, EPHB3, PLTP, KLC2, LAPTM5, MKNK1, ADAM15, CD81, RAC3, SMOX, PPP6R1, WDR81, ARHGAP39, HSD17B11, PLXDC1, TMEM52, PITPNC1,
ICAM1, SKI, GABBR1, CYTH4, ACVR1, MACF1, SRRM2, SYNGR1, FAM217B, ZNF219, KLF4, CCR5, ZFHX3, MBNL1, ZFP36, NFIX, ADORA3, CIC, RRBP1, MAST3, PHF1, UNC13D, ARRB2, SCARF2, P2RY13,
FMNL3, CSAD, DUSP1, MKRN1, GALNT12, JUNB, RGL2, CD33, MLXIPL, SCAMP2, SMURF1, BIN1, ZBTB18, TJP1, TNS1, ABCD1, RNF215, SEC14L2, THAP3, TMEM63B, COL15A1, SLC2A5, RNF19B, PIK3R1, SLC25A37,
GPR146, PFKFB4, RBM33, PLCB2, ZCCHC7, AHDC1, ATP8A1, PRPF40B, ASB2, CAMK2N1, MIMS1, HERC2, SIPA1L2, CTSZ, USP2, RASGRP3, POU6F1, KCNIP3, PHF21A, SIRT7, LDHB, OSM, HMGXB3, HAGHL, ABI3,
KCNK13, KCNK6, STARD3, CMTM7, TBC1D9, PELI2, LMBR1L, C1QC, AMBRA1, ACRBP, P2RY12, SLC29A3, SMPD1, ZMYM5, TAPBP, BASP1, CSF2RBP1, TIMP2, SUN2, PWWP2A, CCL3, GPR155, IER2, OVOL1, CD82,
OLFML2B, DAGLB, PTK2B, C1QA, ACOX3, CD276, EZH1, AIM2, HPGDS, TSPYL2, SUSD3, EPHA2, PKD1, ARRDC1, CC2D1B, HSD17B8, RPTOR, TBC1D10A, ABHD15, P2RY6, RASA4, GPR84, LIPE, PTP4A3, FBRSL1,
TCN2, KIF21B, TAGAP, GAL3ST4, ITGB2, PTPRS, MARCKS, TFEB, TSC2, ARL5C, MGLL, HS6ST1, CAMSAP1, FOS, ATN1, HEXB, PAQR7, VASH1, MRAS, TRIB1, PHYHD1, SLC36A1, CX3CR1, ICOSLG, UVSSA,
MEPCE, TNFAIP3, CTSD, ATP6V0B, GNS, BCDIN3D, CD22, CDS2, PISD, TMEM64, NRIP1, SPARC, SSH2, DEXI, BCL9L, EFNB1, SBNO2, SERINC3, BLNK, SEMA4D, ATXN2L, PFKFB3, HIVEP3, DENND6B, CCDC88B,
SIPA1L1, IL6R, SLC7A8, B4GALT4, MAP1LC3A, SOWAHC, GNA15, RNF167, CORO1A, SYNGR2, VHL, ABL1, BACH2, TMEM86A, GPR137, SLC7A7, ARGLU1, CERK, HEMK1, GIGYF1, KCTD2, LENG8, FURIN, SENP2, ARHGAP27,
PLA2G15, RTN1, KCTD12, DENND4A, SMAP2, TMEM63A, ITM2C, VPS9D1
